Organism: Rattus norvegicus
Source: Alliance of Genome Resources disease annotations
Evidence codes: IEA electronic annotation

Associated genes (1):
- Gne (glucosamine (UDP-N-acetyl)-2-epimerase/N-acetylmannosamine kinase): implicated via orthology, IEA based on GNE (Hsa), gne (Dre)

Disease: GNE myopathy
A myopathy that is characterized by progressive skeletal muscle atrophy, distal muscle weakness and bilateral foot drop caused by weakness of the anterior tibialis muscles with onset in early adulthood, and that has material basis in mutations in the GNE gene which encodes the rate-limiting enzyme of sialic acid biosynthesis.
Identifier: DOID:0080718
Synonyms: distal myopathy, Nonaka type; DMRV; IBM2; inclusion body myopathy 2; inclusion body myopathy 2, autosomal recessive; inclusion body myopathy, autosomal recessive
Parent terms: is a autosomal recessive disease; is a distal myopathy; is a inclusion body myositis
